Disease: Anadysplasia-Like, Spontaneously Remitting Spondylometaphyseal Dysplasia
Species: Rattus norvegicus
Database: Rat Genome Database disease ontology annotations
Identifier: DOID:9006936
Parent terms: is a spondylometaphyseal dysplasia
Evidence codes: ISO sequence orthology

Genes annotated directly (1):
- Lbr (lamin B receptor): ISO from ClinVar PMID:18382993
